Organism: Drosophila melanogaster
Source: FlyBase phenotype annotations (phenotypic class, or the anatomical structure affected)

Genes whose perturbation gives this phenotype (2):
- Parg (Poly(ADP-ribose) glycohydrolase): Parg<27.1> PMID:19229318
- Slbp (Stem-loop binding protein): Slbp<10> (increased number, oogenesis) PMID:33408246; Slbp<Δ30> (increased number, oogenesis) PMID:33408246; Slbp<ARA> (increased number, oogenesis) PMID:33408246

Phenotype: histone locus body
